Disease: intellectual developmental disorder 62
Species: Homo sapiens
Database: GenCC gene-disease validity submissions
Identifier: MONDO:0032919

Genes (1):
- DLG4 (discs large MAGUK scaffold protein 4): strong (autosomal dominant, Ambry Genetics); strong (autosomal dominant, Labcorp Genetics (formerly Invitae)) PMID:12151521 PMID:24705785; strong (autosomal dominant, G2P) PMID:27479843; strong (autosomal dominant, PanelApp Australia) PMID:19617690 PMID:23020937
